Organism: Homo sapiens
Source: Harmonizome dataset GeneRIF Biological Term Annotations
Set type: biological term
Association: gene-biological term associations from literature-supported statements describing functions of genes
Measurement: association by literature curation

Genes (14):
AKT1, ANXA2, APOE, CXCL8, ERBB2, GDNF, MBD1, MMP2, MTOR, NLRP3, NOS2, SOD1, UMOD, VIM

Gene list: nanoparticle
